TERF2 (telomeric repeat binding factor 2)
Homo sapiens, ChEA3 tissue library, brain

Content: genes co-expressed with the factor in samples of this tissue

Co-expressed genes (300):
RBBP4P6, IGLV5-37, RP5-1052M9.1, AC011999.1, RP11-144M17.1, RP1-13D10.3, DPYSL2, CTB-164L20.1, RP11-499O7.4, SEPTIN4, TRAV10, RP11-54O7.10, LSM12, FABP6, RUNX1T1, CYP3A51P, ZDHHC8BP, RP11-98L12.2, LRRC37A12P, SBNO1, IAH1, MLLT11, FAM76A, ZNF286B, RP11-210K20.6,
MAP1B, COX7B, ZNF716, LIX1, PKD1L1, DEFB118, PPIAP10, THRAP3, IZUMO1, RNF223, UBE2G1, C5AR2, AC087499.7, TNFRSF9, ANKRD10, NCMAP, RARS1P1, FBXO36, SEC14L6, HSD17B7P2, F2RL3, MORN4, GPR65, TRIM51HP, TCF23,
BTF3L4, AL365202.1, FBXO48, PAN3, CCT8P1, RP11-313H3.1, RP11-286N22.8, NUDT19, TASL, TOR1AIP2, ZNF286A, TTC22, SEPSECS, TECRL, AP006285.1, AP006285.2, MLANA, RP11-460G11.2, CRACR2A, CNOT9, AC144530.1, GALR1, USP3, INO80D, CA6,
AC007906.1, SRSF6, STMN1, TAS2R12P, POLR2KP1, OR7D2, ZNF793, THYN1, LETM1, PTGIR, PKD1L2, TRIM72, GGT6, FUT2, SUMO2P2, TSLIG3C, TRIM73, CEACAM8, ST8SIA6, CASP2, DAAM1, AC009963.3, GTF2IP7, AC016712.1, PSMB6,
ADNP, RP11-153I24.5, RP4-635E18.9, HCAR1, STMND1, GSDMA, NIBAN3, C1orf56, SUMO1, AC079741.2, NOX5, FAM110B, SET, TMEM33, NANOG, USHBP1, FCRL2, SLC13A2, CDK4P1, OCLN, TMEM40, FAM227A, MTPAP, RP11-386I23.1, MACROD2,
RP3-509L4.3, RPL21P6, HRK, MIDEAS, MZB1, GPR141, C1orf167, UGT2A1, MIER1, NDUFV2, SOX11, TRAPPC4, KCNK6, ATP5PO, CASP14, ADH4, CDH17, SKIDA1, OSER1, C6orf163, CSNK1A1, IL12RB1, SPN, PNLIPRP1, RP11-3K24.2,
CLEC4C, SAR1A, RP11-515E23.1, RP11-294O2.1, PHAF1, COX7A2, PRDX3P2, AC008565.1, ZC3H12D, SLC5A1, PAFAH1B2, CPN2, RP11-5A11.1, SLC15A1, SACK1F, ATP6V0D2, AMN1, USB1, MRPS17P1, OPN1SW, DSG3, DAPK2, RP11-462H3.2, ITGB3BP, RP11-307A17.2,
MORF4L1, ASZ1, PTEN, LCLAT1, EPB41L4A, CAPZA1, CLEC17A, EFCAB5, SCIN, MBIP, RP11-332L8.1, RNF125, MRPL42, KCNJ14, ATP5PB, CA5B, RNFT2, ZNF32, SLC25A45, SLC30A2, HTN1, UQCRHL, ATP5MJ, CCDC38, MEFV,
TSPYL1, PRRG4, TMSB15A, PSPN, STRN3, ABCA17P, TMEM256P2, EXOSC6, LILRA2, XRRA1, PDE6A, MTCO3P38, TRA2A, ZNF835, NME7, ORC3, RP11-153M7.3, CABP4, CATSPERB, RP11-819M15.1, LILRB4, CTC-359D24.3, AC009302.2, ALG9, SYCP1,
SRSF10, AP1S3, SFTPB, ALPK1, NDUFV2P1, POGLUT1, DRC3, RAB3D, KCNA7, GYS2, PSMD11, KIR3DX1, NUP93, RP11-807H22.5, LDHAL6CP, ANKLE1, ANKRD20A19P, ETNK1, AL354828.2, FAM221A, EIF4E, PLIN5, MOCOS, SAG, YWHAQP5,
TSPYL3, CDC123, RHBG, NDUFB4P3, TLCD2, C6orf62, ANAPC13, ATP8B3, PPP1CB, EPHX3, KRT18P47, TP53BP1, CATSPER2P1, DEDD, ZNF101, LYL1, TMEM236, RP11-159H10.4, LINS1, NOS2P3, ZNG1E, LY9, ZNF665, RP11-268I9.1, RP11-74M13.4,
MMADHC, VDAC3, PARP15, ARL17B, CT62, LRRC74B, RAET1K, BAG4, HMGB1P27, DYNAP, INMT, SLC47A1, ELAVL4, CTD-2521M24.4, RDH16, AL645728.1, CHP1, RP11-333E13.4, RP3-469D22.1, MARCKSL1P2, NREP, MTF2, OR10Q2P, DCX, NSMCE2
